Organism: Homo sapiens
Source: GeneSigDB
Tissue: Embryonic Stem Cell
Study organism: Human
Platform: Illumina HumanWG 6 V3
Source paper: PMID 19658189, TableS51

Genes (494):
USH2A, H2AC7, ART3, FBXO32, UNC45B, LURAP1, PRKAG2, TECTA, AKAP6, LRRC39, LMO7, PGM5, ATXN1, ASB8, ADSS1, MOAP1, SPTBN5, PLA2G5, HSPB2, TTN, OSBP2, HBEGF, MSRA, SPTA1, ACSL1,
TCTA, GEM, PHF20L1, DMD, TCP11L2, TACC2, PPP1R15A, FHL2, SYTL3, TMEM25, MPC1, SCN2B, OBSCN, NDUFS1, TNNI3, ABLIM1, TBX20, VIPR2, NR1D2, LINC00574, RBM24, SLC26A9, SFXN4, LRRC2, PLEKHA7,
DES, TBX5, PLCL1, FOLR2, FLNC, MIR99AHG, CCDC68, TMEM117, ARHGAP26, PRKY, FRMD5, C1orf105, AMY2B, MGST3, TP53INP2, FYCO1, NDUFA6, TFEB, ATOH8, GMPR, MYL2, DGLUCY, SLC6A9, ASPH, ANXA7,
FABP3, SSPN, INPP5A, JAML, PYGB, PPP1R14C, DDX17, ATP5MC1, PALLD, CASQ2, GP1BB, VAPB, ZNF540, HSDL2, MYOM2, SVIL, ZCWPW1, DYSF, CASQ1, RAB21, HSPB3, MICAL2, DKK3, H2BC21, FGF18,
NIPSNAP3B, TNNI3K, FSD2, ITGB1BP2, CKM, SORBS1, GATA4, SLCO3A1, ACO2, PCBD1, C6, RAB9B, NFIB, IRX5, IDH2, TSC22D3, FRY, GARIN3, MITF, CAMK2A, SIPA1L2, PKIG, MLF1, ETFDH, TLCD4,
CYB5R1, SH3BGR, LRRC8C, AK1, PIP5K1B, UPB1, ALPK3, CALD1, EEF1A2, FZD1, COQ6, POPDC3, ESRRB, PDK4, MRRF, NKG7, CRIP2, PFKFB2, FCER1A, PRDM8, TDRD6, SMPX, GPX3, USP2, KCNMB1,
FBLN2, NIPSNAP2, PDLIM5, HSPA6, CPEB3, PROX1, LRRC10, DEPP1, LYZ, PKP2, TPM2, CDH2, TXLNB, CYP2E1, DECR1, ABTB2, PAX9, MAP4, RRAD, ATP2B4, LIMS2, ZFP3, ADCY5, ATP2B1, RXRG,
STX11, LYL1, MYL9, REEP1, PLPP7, YPEL2, SYPL2, SLC20A2, PLCL2, AOPEP, SORBS2, FECH, RHOQ, HSPB8, SLMAP, ACOT2, TANC1, ABCA9, ENO3, CPT1B, CACNB2, TMEM71, RAPGEF4, MTARC2, PPP1R13B,
COX6A2, OSR1, USP16, FRMD3, LDB3, PWWP3B, TSPAN32, ST3GAL1, FXYD1, ACOX2, SLC4A4, HRC, CYP2J2, PSD3, CCL4L1, CPEB2, PTGER3, HAGH, KBTBD3, RARB, MYL4, PPP1R3A, RGS18, ANTXR2, CAPN3,
ITIH5, PDLIM3, CRY2, LAMA2, ZNF76, RNF103, GUCA1C, HACD1, CRYAB, ZNF626, QKI, CXCL12, SNTA1, PDK2, POPDC1, MYH6, TRIM63, FAM81A, CAMK2D, MSRB3, MYH7B, CERT1, SMYD1, CYP39A1, TGM2,
PRKAA2, MGLL, CTF1, ABCA5, JPH2, FHOD3, MGST2, DNAJA4, SIDT1, PRNP, CDADC1, ZNF69, CORO6, NRIP2, SMARCD3, GPR158, NKX2-5, OXCT1, GOT1, KGD4, SPX, ANKRD1, MDH1, MFN2, LCE1D,
GPT, ADAM11, ACE2, PPARGC1A, FAM78A, JAK2, MLYCD, PTPN21, NDRG2, LIN9, NEBL, CCDC69, FBXL17, LINC02905, FBXO9, HSPB7, MASP1, SLC2A11, DTNA, PDGFD, MYH11, IRX3, RNF150, SMYD2, CASZ1,
JOSD2, ABCC9, PTP4A3, GPD1L, APOBEC2, YAF2, DIRAS3, EIF1AY, LRRFIP2, UACA, TRIM29, PCGF5, NPPA, HSPA1A, KLHL41, TPO, RNF6, GPR22, SPTBN1, RRAGD, COL21A1, AAK1, USP15, TMOD1, SLC5A1,
PEA15, MYBPC3, SLC8A1, MXRA7, PAM, CAV3, PROS1, ADH1A, MEF2C, RGS5, MTUS1, DPY19L2, SLC25A4, MYBPHL, CAV2, OGN, HTR4, ASB2, POPDC2, BMPR2, CAVIN2, GAS6, TNNT2, ACACB, CPEB4,
RIN2, PPP1R12B, SH3RF2, NMNAT1, GFOD1, PDE4D, ADPRHL1, TESC, CALCOCO1, TPM1, NR3C1, CYCS, MTFR1L, COL4A3, MYL7, DUSP3, KCNH2, SCHIP1, CHRM2, ACTN2, MYH7, RASSF4, ICA1, SPTB, CACNA1C,
EPM2A, ASB4, MYO18A, PLA2G4C, DUSP26, CD36, KCNJ5, LAMB2, TLL2, ISOC1, RYR2, TRIM54, EPM2AIP1, NFIA, ABRA, PRG4, WDR31, TRIM55, PFKM, AGL, SLC25A30, NNT, STK38L, AGT, CSRP3,
MYO18B, MYOM3, TMEM127, CAST, CLIC5, LDLRAD4, SYNPO2, CISH, ABCA8, CRIP1, NDRG4, ADCY6, PNKD, ARHGAP24, CACNB1, MYOM1, C7, SLC25A12, MRAS, ADRB2, SHC4, BAG3, AKAP13, FGF9, SCAND2P,
KCNJ8, NFIC, MACROH2A1, ACTA2, HSPB1, PTPRE, LBR, AFF3, MBNL1, ACOT11, SYNPO2L, TCAP, MEF2A, GPR146, DHRS9, CAP2, MYOCD, SLC30A3, ASB10, KLHL3, CKMT2, TDRD9, ENPP4, PPM1K, CMYA5,
TSPAN7, DLC1, PLN, LGALS3, AGO4, ATP2A2, ACADL, TM6SF1, LSMEM2, CAMK2B, TNIK, IDH3A, RCSD1, FBXO3, ESRRG, PGAM2, PPFIA4, IRX4, ANK2, RGN, C10orf71, RASGRP3, TRAK2, MB, DUSP13B,
TCEA3, COMMD3, MYL3, SGCA, PPP1R3C, MEF2D, DSTN, TNNC1, A2M, ABCA6, DMPK, DPF3, PAG1, NEXN, SLC4A3, CPNE5, CADPS, ENPEP, CORIN

Signature: EmbryonicStemCell_Xu09_622genes
Table S5: Genes more than 2-fold up-regulation in hESC derived enriched cardiomyocytes (CM)  fetal heart (FH) and adult heart (AH); Fold change is caculated as mean of 3 replicates
